Compound: JAK3 inhibitor 32
Species: Homo sapiens
Database: Probes & Drugs

Targets (13):
- ERBB2 (erb-b2 receptor tyrosine kinase 2): covalent
- KDR (kinase insert domain receptor): covalent
- BLK (BLK proto-oncogene, Src family tyrosine kinase): covalent
- JAK1 (Janus kinase 1): inhibitor; covalent; biochemical pActivity 5.57
- EGFR (epidermal growth factor receptor): covalent
- BMX (BMX non-receptor tyrosine kinase): covalent; biochemical pActivity 5.47
- JAK3 (Janus kinase 3): inhibitor; covalent; biochemical pActivity 7.96; cellular pActivity 6.48
- JAK2 (Janus kinase 2): inhibitor; covalent; biochemical pActivity 5.52
- ITK (IL2 inducible T cell kinase): covalent
- TYK2 (tyrosine kinase 2): inhibitor; covalent; biochemical pActivity 5.0
- ERBB4 (erb-b2 receptor tyrosine kinase 4): covalent
- MAP2K7 (mitogen-activated protein kinase kinase 7): covalent
- BTK (Bruton tyrosine kinase): covalent
